# bar

Organism: Homo sapiens
Source: Harmonizome dataset GeneRIF Biological Term Annotations
Set type: biological term
Association: gene-biological term associations from literature-supported statements describing functions of genes
Measurement: association by literature curation

Genes (21):
APPL1, APPL2, ARFIP2, ARHGAP26, ARHGEF2, ARL1, ASAP1, BFAR, BIN1, BIN2, BIN3, DNM2, EGF, FCHO2, OPHN1, SH3GLB1, SNX33, SNX9, SPINT2, TMBIM6, TNK2
